Compound: PD092056
Species: Homo sapiens
Database: Probes & Drugs

Targets (8):
- ADRA1A (adrenoceptor alpha 1A): biochemical pActivity 6.96
- HTR1A (5-hydroxytryptamine receptor 1A): biochemical pActivity 6.74
- ADRA1B (adrenoceptor alpha 1B): biochemical pActivity 6.96
- SIGMAR1 (sigma receptor chaperone 1): biochemical pActivity 6.75
- DRD3 (dopamine receptor D3): biochemical pActivity 9.89; cellular pActivity 9.89
- DRD2 (dopamine receptor D2): biochemical pActivity 6.43; cellular pActivity 6.43
- ADRA1D (adrenoceptor alpha 1D): biochemical pActivity 6.96
- DRD4 (dopamine receptor D4): biochemical pActivity 6.14
